SWI/SNF family mediated chromatin remodeling pathway
Rattus norvegicus, Rat Genome Database Pathway Ontology annotations

The SWI/SNF (switching defective/sucrose nonfermenting) family of remodelers has initially been purified from Saccharomyces cerevisiae. In  mammals, two complexes are comprised of one of two mutually exclusive catalytic ATPase subunits along with a set of conserved core subunits and variant subunits. The SWI/SNF is involved in nucleosome sliding and ejection. Deregulation of pathway is associated with several human cancers.

Identifier: PW:0001406
Parent terms: is a chromatin remodeling pathway
Child terms with annotated genes: altered SWI/SNF family mediated chromatin remodeling pathway (5)
Evidence codes: ISO sequence orthology

Genes annotated directly (22):
- Pbrm1 (polybromo 1): ISO PMID:21358755; ISO PMID:23355908
- Phf10 (PHD finger protein 10): ISO PMID:21358755; ISO PMID:23355908
- Smarcc2 (SWI/SNF related BAF chromatin remodeling complex subunit C2): ISO PMID:21358755; ISO PMID:23355908
- Actb (actin, beta): ISO PMID:21358755
- Smarce1 (SWI/SNF related BAF chromatin remodeling complex subunit E1): ISO PMID:21358755; ISO PMID:23355908
- Arid2 (AT-rich interaction domain 2): ISO PMID:21358755; ISO PMID:23355908
- Smarcd3 (SWI/SNF related BAF chromatin remodeling complex subunit D3): ISO PMID:21358755; ISO PMID:23355908
- Smarcb1 (SWI/SNF related BAF chromatin remodeling complex subunit B1): ISO PMID:21358755; ISO PMID:23355908
- Brd7 (bromodomain containing 7): ISO PMID:21358755; ISO PMID:23355908
- Dpf1 (double PHD fingers 1): ISO PMID:21358755; ISO PMID:23355908
- Actl6b (actin-like 6B): ISO PMID:21358755; ISO PMID:23355908
- Actl6a (actin-like 6A): ISO PMID:21358755; ISO PMID:23355908
- Smarcd2 (SWI/SNF related BAF chromatin remodeling complex subunit D2): ISO PMID:21358755; ISO PMID:23355908
- Smarcc1 (SWI/SNF related BAF chromatin remodeling complex subunit C1): ISO PMID:21358755; ISO PMID:23355908
- Smarca4 (SWI/SNF related BAF chromatin remodeling complex subunit ATPase 4): ISO PMID:21358755; ISO PMID:23355908
- Brd9 (bromodomain containing 9): ISO PMID:21358755
- Arid1b (AT-rich interaction domain 1B): ISO PMID:21358755; ISO PMID:23355908
- Arid1a (AT-rich interaction domain 1A): ISO PMID:21358755; ISO PMID:23355908
- Dpf3 (double PHD fingers 3): ISO PMID:21358755; ISO PMID:23355908
- Smarcd1 (SWI/SNF related BAF chromatin remodeling complex subunit D1): ISO PMID:21358755; ISO PMID:23355908
- Smarca2 (SWI/SNF related BAF chromatin remodeling complex subunit ATPase 2): ISO PMID:21358755; ISO PMID:23355908
- Dpf2 (double PHD fingers 2): ISO PMID:21358755; ISO PMID:23355908
